Organism: Sus scrofa
Source: Gene Ontology annotations
Aspect: molecular function
Evidence codes: IEA electronic annotation

Genes annotated directly (2):
- CCL19 (C-C motif chemokine ligand 19): enables, IEA
- CCL25 (C-C motif chemokine ligand 25): enables, IEA

GO term: CCR10 chemokine receptor binding
Binding to a CCR10 chemokine receptor.
Identifier: GO:0031735
Parent terms: is a CCR chemokine receptor binding
